# hsa-miR-520c-3p

Organism: Homo sapiens
Source: Harmonizome dataset TargetScan Predicted Nonconserved microRNA Targets
Set type: microRNA
Association: target gene-microRNA associations predicted using nonconserved miRNA seed sequences
Measurement: association by computational motif search

Genes (386):
SHC4, CXCL1, ARL4D, ST7L, MFAP5, CROT, LARP1B, CYB5D2, COG5, NSMCE3, GSTM3, GUCA1C, SLC16A10, ANKRD29, MYO15A, ANKRD55, NFX1, HOXD8, MIB1, MICA, DYRK2, LRRC66, DCAF6, C6orf15, ZNF77,
PHF12, MED8, EPS8, SETD9, MLH1, RFLNA, USB1, KDM7A, PIK3CA, FAM50B, APOBEC4, OXR1, RFX3, SLC45A2, ZNF776, CYBB, HABP4, GPCPD1, ZNF664-RFLNA, HFE, TET2, UQCC6, PDE4D, KRTAP1-3, PLA2G3,
TCAIM, SZT2, BCL2L15, CRHBP, TMEM86A, ZKSCAN1, THAP5, JAK1, MANEA, AIFM1, MACIR, PNN, CT55, ADAMTSL5, VPS35, RNASE4, MAGEH1, PPM1L, RBM44, GPR65, MASP1, ZNF250, MTCP1, TPD52L3, ALDOB,
FYB2, PLAC8, TRIM6, MRPL42, ZFP1, ZNF568, CCP110, EPHA5, CYP4V2, BHMT, SLC2A2, TRDN, GPR34, KIF5B, ABCG2, SEC23A, SYT13, RPGR, KLHL24, ZNF629, BCLAF1, SERF1B, SERF1A, CAMK2N1, POLE3,
GDAP2, AGGF1, KHK, LGI2, LINC02874, MBLAC2, MARCHF11, DRAM1, VSIG10L, KIR2DS4, GRM5, NHLRC2, PRDM10, TMEM62, GUCY1A1, LMOD3, ADAT2, C2CD4A, ANKRD45, KIR2DS5, KIR2DS2, SMNDC1, HOXA11, ACADVL, TIMM17A,
CEP55, ATP11AUN, ZC3H11A, RNH1, KIR3DS1, HECTD2, WHAMM, UFL1, WDR5B, CNRIP1, CLEC2B, LINC02914, CTSS, ERBB3, SCARA5, CABLES1, ACVR1C, CILP, ERCC4, H2AZ2, MPZL2, FAHD1, SEMA3C, ENTPD5, UBR3,
GALNT15, MED17, SLC35D3, BCL10, RBM46, GTPBP4, CATSPER2, RGS9BP, TBC1D8B, FAM3C, SDHAF3, OLFM3, ZNF239, ASB13, NOL8, SLC15A2, PKHD1, GLCE, KIR2DL2, KIR2DL1, GMCL1, FAM13C, DPY19L3, CYB5R4, RPL17-C18orf32,
ABCA10, NEUROD6, MSL1, SLC5A3, CD36, ZNF474, ARHGAP20, C18orf32, ZIM3, PRAF2, SAC3D1, PTPRO, ESS2, FMR1, SUZ12, PTPMT1, LRRC10, NLRP3, TRIM9, MRPL24, RBBP9, LAMP3, ITSN2, XPNPEP3, STXBP1,
ZNF532, FAM13B, DDA1, DCAF5, AUNIP, SLC24A2, OR51E1, ASAH1, EGFR, AGTR2, CLSTN1, ACSBG2, GNGT2, SFT2D1, ZNF737, SPIDR, ABHD15, FGL2, TEX56P, RCOR3, LAMP5, SCIMP, CARF, SRRT, VPS53,
NR4A3, REPIN1, DCLK1, MYO10, ATP6V1C2, PDE8A, GALNT3, ZNF229, SUSD1, GNB4, FMN1, SOX1, PRRG4, H2AJ, C19orf44, SAMD12, BRWD1, PGRMC1, ZNF799, PLPPR5, ZNF25, ATP6V1B2, PPP3R2, SLC35F5, TGM2,
CHL1, CA12, IHO1, DDIAS, ABRA, USP9X, CLLU1, PTK2, TMEM154, SPACA4, NRCAM, RTN4IP1, AKAP19, GLO1, RPS6KA5, RBM34, RNASEL, MYSM1, GK5, CLEC4D, ZSCAN5B, CPA3, HNF4G, SAP18, PNPLA3,
AOPEP, SH2D7, IGHMBP2, DCUN1D4, MXD3, TCHHL1, RBBP7, GOLGA7, CEP164, GNPDA2, ALDH1L2, PCDHA10, MAGI1, PCDHA12, SEMA4D, PCDHAC2, TMEM50B, IDI2, MARK1, PCDHAC1, ZNF443, CYTH3, PCDHA11, RAB27B, MIR646HG,
PCDHA13, NSD2, SLK, PCDHA7, YWHAZ, PCDHA3, PCDHA2, MCM10, FRMPD2, CPNE1, KAZN, IQCJ, STBD1, NCOR1, PCDHA1, PCDHA6, DMP1, C5orf63, PON2, PCDHA9, PCDHA8, PCDHA5, C16orf89, PCDHA4, GLE1,
SLC66A1LP, GPR82, TEC, DCUN1D5, ZNF711, TRMT9B, MYO19, TXNDC17, KMT5B, FERRY3, MYL12B, SPATA31G1, BBIP1, UQCC3, PDCD2, CASP14, TRIB1, SCUBE2, PBK, ARID4B, IRF5, CACUL1, GLIS3, RGL1, ARHGEF10,
ABRAXAS1, ZNF236, UNC5CL, PANX1, KBTBD8, STK33, NPC2, CARINH, QRSL1, FAM110C, DIP2A, EZH1, PNLIPRP3, IFIT5, RPS20, FAF2, SERP1, ALDH9A1, ERP29, DUSP18, ZKSCAN8, FZD6, CELF2, NPM1, RELA,
PAF1, RNF169, DPF3, SOWAHC, TSSK1B, TANC1, SH3TC2, MRPL43, TSEN34, VWA5A, FCRLB

Link: http://www.targetscan.org/cgi-bin/targetscan/vert_70/targetscan.cgi?mirg=hsa-miR-520c-3p
